Organism: Homo sapiens
Source: Orphanet rare diseases and associated genes

Associated genes (1):
- PLS3 (plastin 3): disease-causing germline mutation(s) (loss of function), PMID:24088043

Disease: X-linked osteoporosis with fractures
A rare, genetic, primary bone dysplasia with decreased bone density disorder characterized by childhood-onset osteoporosis associated with recurrent, multiple, osteoporotic, long bone fractures and/or vertebral compression fractures, significant height loss in adulthood, low bone mineral density scores, and otherwise no other abnormalities. Heterozygote females may be unaffected or have a milder phenotype.
Identifier: ORPHA:391330
Parent terms: is a Primary bone dysplasia with decreased bone density
